# USH2A

Organism: Homo sapiens
Source: miEAA, miRTarBase mature

microRNAs (2):
hsa-miR-124-3p, hsa-miR-335-5p
